Organism: Homo sapiens
Source: Harmonizome dataset DisGeNET Gene-Disease Associations
Set type: disease
Association: gene-disease associations curated from genetic association studies
Measurement: genetic association by data aggregation from genome-wide association and other genetic association studies

Genes (468):
LTB4R, AMY2A, PLA2G7, MMP14, OSBPL10, INPP5F, JAK2, DGAT2, NCF2, SOD1, SLC2A4, ABCB1, CX3CR1, ABHD2, SLC5A2, CAT, LPL, CUX1, FASN, DGAT1, OSM, SOAT2, FSD1, FZD4, NLRP3,
THSD7A, ID2, CD38, F2, CFHR3, REN, TNFRSF1A, MFSD2A, EGR1, FNDC5, SDC2, TCF7L2, CYP2C19, TGM2, ADCY3, FCGR3A, KYAT1, MPO, NANOS3, ESRRA, HP, IL17D, RPL10, CD1B, ADRB2,
PRKAB1, FCGR3B, PCSK9, APOC1, RAPGEF5, RARRES2, ANGPTL4, TCF3, NNMT, CYP2B6, YWHAZ, FGL1, LCAT, PTEN, MTR, TNFRSF1B, PAEP, LYZ, IRF6, NFAT5, CASP1, SEMA6A, OSBPL9, ALB, PLXNA1,
ARSA, EIF4EBP1, MMP9, FAM20C, TGFB1, PROP1, GPT, SHC1, ADD1, IL10, TOX3, SLC52A3, SI, USF1, FABP1, ACTN4, ACSL3, NOS3, AS3MT, RXRG, HDAC4, HLA-B, NPHS1, RAF1, ABCG5,
MMP2, HFE, CDCP1, PSIP1, OLR1, CYP27A1, AGT, OSBP, APOA1, BUD13, EPHB2, GLP1R, AGL, ATAD1, ANPEP, TGIF1, CAD, MYO5A, PPBP, IL38, PAOX, HMBS, FNDC4, MYDGF, CRP,
CNR1, MLXIPL, CRABP2, ALPP, KLB, SELP, IGF1, TNFRSF11B, KLRK1, CHIT1, CD1C, IL1A, LRP8, CCN3, TXNRD2, APOA5, ZHX2, LYPLA1, PRKAA1, MVP, LDLR, CD59, LRP1, CYP2C9, ADM,
PLK4, MARK4, SLC4A7, LATS1, TFG, TLR6, PDSS1, MICU1, PTK2B, LPA, LRP6, SLC40A1, PLB1, KIDINS220, FABP2, AKT1, AKAP12, RAB8A, ACADSB, LIPA, NAT10, AHR, DCAF17, IGFALS, IL1B,
SCD, ZMPSTE24, CNBP, BCL2A1, RPSA, IL27, GLA, S1PR4, CTNNB1, LMX1B, JPH3, NR4A1, ANGPTL8, ACLY, CRK, PDE3B, ESR2, ESR1, SREBF2, ACACA, CD36, APOC2, IL6, ST3GAL4, PTPRA,
CFH, PRKAA2, NR1H4, SMARCD1, GALNT2, ACHE, TLR4, HAT1, VPS51, CES1, F3, AIMP2, SMOX, NOD2, ZBTB7C, FGF21, HSPA4, CEL, TNF, ALOX5, PON1, SAA1, RBM8A, SOAT1, IL17A,
ACSL5, CPT1A, TRH, DOCK7, CYP7A1, MMP3, GAS6, CLDN5, CPT2, SLC17A5, APOA4, NT5E, KDM4B, ATF4, MTTP, DHX40, TNFRSF25, PLA2G1B, LAMA1, SLCO1B1, PNPLA3, CCR7, DDIT3, POLDIP2, C5AR2,
FSCN1, G6PC1, CDC73, WDHD1, GH1, ACE, FOXO1, WNK4, CD44, F5, TREM1, APRT, SIRT1, KL, PPARA, PYGL, CYP1A1, TM4SF1, NPC1L1, ADRB3, SERPINB2, ASRGL1, APOM, CCR5, GPIHBP1,
OGN, TXNIP, NAMPT, APC, GCG, NECTIN2, CCL27, CDKN2B, ATRNL1, ERN1, EGFR, HCLS1, E2F1, DEFA3, KLRC4-KLRK1, HELZ2, DISC1, SERPINE1, SIGLEC7, HSD11B1, XPR1, TUG1, APOF, VEGFA, CP,
STAR, ADIPOQ, ANGPT2, SLC37A4, NPHS2, AHSA1, ITGB2, HNF4A, HBEGF, LIPE, GYS2, RGN, PCDH15, SLC27A1, CCR2, FOXO6, CHDH, APOA2, MT1B, HMOX1, RNF19A, SLC27A4, UCP1, PTGS2, GGTLC3,
LCN2, LAD1, IL2RB, MYO1F, VLDLR, BCHE, CRIPTO3, MAPK1, RCBTB1, LEPR, HAMP, IL18, GGT1, ABCG8, FSD1L, PLA2G10, GREB1, CYBB, NR1I2, C3, EHMT1, PADI4, NR3C2, CD40, GPR162,
ZGLP1, RETN, CCL5, AQP7, FASLG, CBS, PPARG, SOD2, PIK3C2G, BAX, FAT1, FDFT1, ACAT1, DLK1, EDA, HMGCR, DYM, LIPC, G6PD, VCAM1, CYP2E1, ACAT2, GSR, MGAM, IRS1,
SERPINF2, SERPIND1, MFAP1, FCN1, GOLGA6A, CCL2, F7, MMP8, GFPT1, CRYGD, ABCA1, ZPR1, SDC1, FGFR1, NR1H3, APOC3, COL4A2, PHACTR1, HSPG2, LYPLA2, PLEK, MTHFR, PDLIM3, PIK3R1, MID1IP1,
CD68, SORT1, RUNX2, PIK3CG, BMAL1, LEP, APOBEC1, NFE2L2, PNPLA2, APOB, APOE, CEBPA, ANGPTL3, SIRT3, TLR2, CETP, DVL2, IGFBP2, DLD, TNFSF14, AR, LGALS3, FN1, AKR1B1, PLA2G2A,
PLG, SERPINC1, PCSK7, EPO, DNAJB9, DLX4, HIF1A, FADS3, CHPT1, CYP2D6, FAM13A, ROCK1, CDH13, SLPI, PIK3CA, CFHR1, GLB1, LDLRAP1, ADAMTS7, PIK3CD, PTGS1, NEIL1, TNFRSF12A, CYP19A1, LRP5,
LMNA, CPE, DECR1, SREBF1, PTH, KHSRP, PIK3CB, ADA, PROC, RAB27A, ELF3, MAPK14, ATF6, CD40LG, MYLK, GRAP2, NEDD4, PPARGC1B

Set: Hyperlipidemia
Abnormally high level of lipids in blood.. Conditions with excess LIPIDS in the blood. (Experimental Factor Ontology, EFO_0003774)
Link: https://www.disgenet.org/browser/0/1/0/C0678189
